PMC8185471-mmc4.xlsx-hESC-DEGs Between SOX15 KO hESCs And WT hESCs Cells Padj 0 05 Log2FoldChange 0 5 SOX15 KO WT Or Log2FoldChange -0 5 SOX15 KO WT SOX15
Homo sapiens, Enrichr library Rummagene transcription factors

Study: PMC8185471
Set type: gene sets mined from supplementary tables of open-access papers
Resource: https://rummagene.com/

Genes (168):
AACS, AATF, ADGRL2, ANK1, ASPNAT, ATF5, BHLHE41, BTBD17, CACNG8, CARMIL2, CBX7, CCKBR, CCN2, CD24, CD69, CDKN1B, CDYL2, CERS1, CHCHD2, CHCHD2P9, CHGA, CHORDC1, CLDN4, CLIP2, CREB3L4,
CRYBG1, CTDSPL, DCN, DERL3, DHX32, DKK2, DNASE2, DNPH1, DPPA3, ECHDC3, EDIL3, ELAPOR2, EMC10, EMX1, ENY2, EPS8L1, FABP4, FAM168A, FBXL16, FGD5, FMC1, FMC1-LUC7L2, GCAT, GLB1L3, GLS2,
GMNC, GNAL, GPC6, GRK6, H1-10, H6PD, HAS3, HESX1, HPGD, HTR1F, IFRD1, ISG15, KCNIP1, KRI1, LETMD1, LGSN, LRAT, LRRC58, LTBP4, LTV1, MAGEH1, MARCHF8, MDH1, MEA1, MEST,
MMP24, MPDU1, MSANTD3-TMEFF1, MTF2, MUC6, MXI1, MYO18B, MYO1C, NACC2, NECAB1, NSMCE1, NSUN7, NXF1, PALM, PCDHB5, PDGFB, PDGFRB, PHF3, PHLDA1, PHLDB2, PIK3CD, PIM3, PKIB, PKP2, PLAAT3,
PLCB1, POLR1G, PPP1R17, PRKG1, PRODH, PRPF38B, PRR16, PSMD14, PTCD1, PYCARD, RAB17, RDH13, RGS5, RHOBTB3, RRM2B, SCD, SCRN1, SDR42E1, SEMA3C, SERPINB9, SFT2D3, SLAIN2, SLC2A12, SLC7A5, SMIM14,
SMOC2, SNX30, SORBS3, SOX15, SOX3, SRRT, SRSF11, STON1, STON1-GTF2A1L, STXBP6, SYNPO, TEK, TJP3, TMEFF1, TMEM64, TNRC18, TPM2, TRIM61, TUBB, UAP1L1, UBE2T, UGT2B10, UGT2B11, UGT2B15, UGT2B17,
UGT2B28, UGT2B4, UGT2B7, ULK2, USP9X, VLDLR, ZDHHC22, ZDHHC6, ZNF354C, ZNF486, ZNF506, ZNF516, ZNF557, ZNF558, ZNF679, ZNF722, ZNF735, ZNF853
